# genitourinary system epithelium

Organism: Mus musculus
Source: Alliance of Genome Resources curated wild-type expression
Aspect: anatomical structure

Genes expressed here (4):
- Aldh1a3 (aldehyde dehydrogenase family 1, subfamily A3): (TS22, RNA in situ) PMID:11744377
- Dlg1 (discs large MAGUK scaffold protein 1): (TS19, immunohistochemistry) PMID:17435047
- Bmp4 (bone morphogenetic protein 4): (TS16, RNA in situ) PMID:30714224
- Dkk1 (dickkopf WNT signaling pathway inhibitor 1): (TS21, RNA in situ) PMID:24479159

Further genes annotated to more specific terms (105):
9230110F11Rik, Akt1, Aldh1a1, Aldh1a2, Apcdd1, Ar, Ascl1, Atp5mc1, Axin2, Bcl2, Cd2ap, Cdh1, Chrm3, Col3a1, Ctnnb1, Cyp51, Dag1, Ddt, Dgkq, Dnmt1, Dsc3, Dsg2, Efnb2, Elk3, Entpd5,
Ets1, Etv4, Fgf10, Fgfr2, Foxa1, Foxa2, Foxk1, Fzd4, Gata2, Gata3, Gata4, Gdf6, Gfra1, Gopc, Hhip, Hoxa10, Hoxa13, Hoxb13, Hoxd13, Id1, Ide, Igdcc3, Igfbp6, Igfbp7, Ints10,
Klf4, Krt14, Krt5, Krt8, Lef1, Lgals3, Lgr5, Lrrc32, Mdk, Meiob, Meis1, Mir137, Mir202, Mir503, Mir674, Mir709, Mki67, Msx2, Mtap, Myc, Nkx3-1, Notch1, Nr3c1, Parp9, Peg3,
Plat, Plau, Ppp1r12a, Prickle2, Prrx1, Psca, Ptch1, Pten, Rarb, Rarg, Ret, Rhoa, Robo2, Rspo1, Sema5a, Sfrp2, Shh, Sox9, Tgfb1, Tgfb2, Tgfb3, Trp63, Ttr, Uchl1, Upk3a,
Vldlr, Wnt4, Wnt7a, Wnt7b, Zim1

Identifier: EMAPA:35954
Parent terms: is a epithelium; part of genitourinary system
Child terms with annotated genes: coelomic epithelium of gonad primordium (2); cloacal epithelium (7); epithelium of urogenital sinus (101)
